cardioblast differentiation
Canis lupus familiaris, Gene Ontology annotations

The process in which a relatively unspecialized mesodermal cell acquires the specialized structural and/or functional features of a cardioblast. A cardioblast is a cardiac precursor cell. It is a cell that has been committed to a cardiac fate, but will undergo more cell division rather than terminally differentiating.

Identifier: GO:0010002
Synonyms: cardiac precursor cell differentiation; cardioblast cell differentiation
Parent terms: is a cardiocyte differentiation; is a stem cell differentiation
Child terms with annotated genes: cardiac muscle cell myoblast differentiation (5)
Aspect: biological process
Evidence codes: IEA electronic annotation

Genes annotated directly (2):
- ECE2 (endothelin converting enzyme 2): involved in, IEA
- TGFB2 (transforming growth factor beta 2): involved in, IEA

Further genes annotated to more specific terms (5):
GREM1, MYOCD, NOTCH1, SRF, TBX2
